Gene list: GOMF_L_ARGININE_TRANSMEMBRANE_TRANSPORTER_ACTIVITY
Species: Homo sapiens
Database: MSigDB 2026.2.Hs, GO molecular function
Description: L-arginine transmembrane transporter activity
Exact source: GO:0061459

Members (16):
SLC7A1 SLC25A15 SLC7A7 SLC47A1 SLC7A6 SLC22A2 SLC38A9 SLC7A9 SLC7A2 TMEM44 SLC66A1LP SLC25A29 SLC66A1 SLC7A3 SLC25A2 SLC38A4
